# abnormal trigeminal nerve morphology

Organism: Xenopus laevis
Source: Xenbase phenotype annotations

Any unspecified morphological anomaly of the trigeminal nerve, such as, for example, abnormal shape or colour.

Genes whose perturbation gives this phenotype (2):
- htt.L (huntingtin L homeolog): morpholino injection PMID:26192473
- htt.S (huntingtin S homeolog): morpholino injection PMID:26192473

Identifier: XPO:0101742
Synonyms: abnormal morphology of trigeminal nerve
